microRNA set: cohesin complex (GO:0008278)
Species: Homo sapiens
Database: miEAA, GO Annotations indirect mature

microRNAs (197):
hsa-let-7a-2-3p, hsa-let-7a-5p, hsa-let-7b-5p, hsa-let-7c-3p, hsa-let-7c-5p, hsa-let-7d-5p, hsa-let-7e-5p, hsa-let-7f-5p, hsa-let-7g-3p, hsa-let-7g-5p, hsa-let-7i-5p, hsa-miR-103a-3p, hsa-miR-107, hsa-miR-10a-3p, hsa-miR-122-5p, hsa-miR-1266-5p, hsa-miR-1271-3p, hsa-miR-1272, hsa-miR-1273h-5p, hsa-miR-128-3p, hsa-miR-132-3p, hsa-miR-1322, hsa-miR-1324, hsa-miR-136-5p, hsa-miR-143-5p,
hsa-miR-149-5p, hsa-miR-155-5p, hsa-miR-17-5p, hsa-miR-181a-5p, hsa-miR-181b-5p, hsa-miR-181c-5p, hsa-miR-181d-5p, hsa-miR-182-5p, hsa-miR-186-5p, hsa-miR-191-5p, hsa-miR-1911-5p, hsa-miR-192-5p, hsa-miR-193b-3p, hsa-miR-196a-5p, hsa-miR-202-3p, hsa-miR-202-5p, hsa-miR-21-5p, hsa-miR-212-3p, hsa-miR-215-3p, hsa-miR-215-5p, hsa-miR-2277-3p, hsa-miR-2355-5p, hsa-miR-25-3p, hsa-miR-26b-5p, hsa-miR-27b-5p,
hsa-miR-302a-5p, hsa-miR-30b-3p, hsa-miR-30c-1-3p, hsa-miR-30c-2-3p, hsa-miR-3121-3p, hsa-miR-3121-5p, hsa-miR-3126-5p, hsa-miR-3148, hsa-miR-3162-5p, hsa-miR-3163, hsa-miR-3189-5p, hsa-miR-32-5p, hsa-miR-320a-3p, hsa-miR-328-3p, hsa-miR-339-5p, hsa-miR-33b-3p, hsa-miR-340-5p, hsa-miR-342-5p, hsa-miR-34a-5p, hsa-miR-3613-5p, hsa-miR-3651, hsa-miR-3662, hsa-miR-3670, hsa-miR-3671, hsa-miR-3689a-3p,
hsa-miR-3689b-3p, hsa-miR-3689c, hsa-miR-371a-3p, hsa-miR-371b-3p, hsa-miR-382-5p, hsa-miR-383-3p, hsa-miR-383-5p, hsa-miR-3934-3p, hsa-miR-3943, hsa-miR-3944-5p, hsa-miR-409-3p, hsa-miR-409-5p, hsa-miR-423-3p, hsa-miR-4267, hsa-miR-4271, hsa-miR-4278, hsa-miR-4323, hsa-miR-4425, hsa-miR-4427, hsa-miR-4428, hsa-miR-4433a-3p, hsa-miR-4433b-3p, hsa-miR-4458, hsa-miR-449b-3p, hsa-miR-4500,
hsa-miR-4502, hsa-miR-450b-3p, hsa-miR-4518, hsa-miR-4524b-3p, hsa-miR-4536-5p, hsa-miR-4640-5p, hsa-miR-4664-5p, hsa-miR-4668-3p, hsa-miR-4680-3p, hsa-miR-4683, hsa-miR-4700-3p, hsa-miR-4711-3p, hsa-miR-4713-3p, hsa-miR-4716-3p, hsa-miR-4725-3p, hsa-miR-4726-5p, hsa-miR-4742-3p, hsa-miR-4747-5p, hsa-miR-4756-3p, hsa-miR-4762-5p, hsa-miR-4793-5p, hsa-miR-4798-5p, hsa-miR-483-3p, hsa-miR-493-5p, hsa-miR-5007-3p,
hsa-miR-5089-5p, hsa-miR-511-3p, hsa-miR-515-3p, hsa-miR-5186, hsa-miR-5187-3p, hsa-miR-5196-3p, hsa-miR-5196-5p, hsa-miR-519e-3p, hsa-miR-520a-5p, hsa-miR-520d-5p, hsa-miR-524-5p, hsa-miR-525-5p, hsa-miR-526b-5p, hsa-miR-550a-3-5p, hsa-miR-550a-5p, hsa-miR-5586-5p, hsa-miR-574-5p, hsa-miR-605-5p, hsa-miR-6080, hsa-miR-609, hsa-miR-6124, hsa-miR-615-3p, hsa-miR-625-5p, hsa-miR-626, hsa-miR-648,
hsa-miR-6513-5p, hsa-miR-665, hsa-miR-6715a-3p, hsa-miR-6728-5p, hsa-miR-6731-5p, hsa-miR-6732-5p, hsa-miR-6757-5p, hsa-miR-6769a-3p, hsa-miR-6777-3p, hsa-miR-6779-5p, hsa-miR-6780a-5p, hsa-miR-6780b-5p, hsa-miR-6782-3p, hsa-miR-6782-5p, hsa-miR-6788-5p, hsa-miR-6794-5p, hsa-miR-6796-3p, hsa-miR-6798-5p, hsa-miR-6804-5p, hsa-miR-6805-5p, hsa-miR-6847-3p, hsa-miR-6854-5p, hsa-miR-6865-3p, hsa-miR-6869-5p, hsa-miR-6873-5p,
hsa-miR-6875-5p, hsa-miR-6876-3p, hsa-miR-6878-5p, hsa-miR-6888-5p, hsa-miR-6895-5p, hsa-miR-744-5p, hsa-miR-769-3p, hsa-miR-7844-5p, hsa-miR-7845-5p, hsa-miR-7975, hsa-miR-8081, hsa-miR-8085, hsa-miR-8485, hsa-miR-875-3p, hsa-miR-887-5p, hsa-miR-92a-1-5p, hsa-miR-92a-3p, hsa-miR-92b-3p, hsa-miR-93-3p, hsa-miR-98-5p, hsa-miR-99a-3p, hsa-miR-99b-3p
